Organism: Homo sapiens
Source: DSigDB
Evidence: PubChem bioassay activity

Targets (12):
- ALOX15 (arachidonate 15-lipoxygenase): Potency 0.5012 uM
- ATAD5 (ATPase family AAA domain containing 5): Potency 20.5878 uM
- EHMT2 (euchromatic histone lysine methyltransferase 2): Potency 3.5481 uM; Potency 3.9811 uM
- GFER (growth factor, augmenter of liver regeneration)
- GLS (glutaminase): Potency 0.8913 uM
- HSP90AA1 (heat shock protein 90 alpha family class A member 1)
- KCNK3 (potassium two pore domain channel subfamily K member 3)
- MTOR (mechanistic target of rapamycin kinase): Potency 3.2885 uM
- PAFAH1B2 (platelet activating factor acetylhydrolase 1b catalytic subunit 2)
- SMN2 (survival of motor neuron 2, centromeric): Potency 15.8489 uM; Potency 17.7828 uM
- STK33 (serine/threonine kinase 33)
- TDP1 (tyrosyl-DNA phosphodiesterase 1): Potency 1.0323 uM; Potency 1.4581 uM; Potency 2.2387 uM; Potency 2.5929 uM

Compound: Caffeic acid phenethyl ester
